Set: intracranial aneurysm
Species: Homo sapiens
Database: Harmonizome dataset DISEASES Text-mining Gene-Disease Association Evidence Scores
Set type: disease
Association: gene-disease associations from automated text-mining of biomedical literature
Measurement: association by text-mining

Genes (103):
SLC25A16, TSPAN5, PIGZ, IQSEC1, ELN, SOX17, MFAP4, FOSB, AGMO, CCDC27, SRCAP, IL12A, AOPEP, KLF12, ARHGEF11, PKD1, MMP9, LIMK1, MRS2, COL3A1, STAM, FGF12, JDP2, CDKN2B, KLF15,
SERPINA1, S100B, HSPG2, PKD1P6, PLAT, PRDM6, COL1A2, NOS3, ECE2, MMP2, FBN2, DAB2IP, ZFHX3, F11, LOX, TNFRSF13B, NTM, VCAN, MIR133B, HDAC8, PGRMC1, KLK5, KLK10, COPS3, CCN4,
ACE2, SEPTIN4, NAA10, NGB, KLF2, BAD, PANX1, COL6A2, CCL2, MMP12, KLK8, MYOCD, ADAMTS1, FGD1, CES1, IL12B, ACE, COL4A1, COL1A1, TIMP3, AKAP10, MMP3, CD68, SLC7A11, EDNRA,
LPA, AAAS, CKB, NOS2, GRAP, PLG, NFKB1, TGFBR1, S100A12, CALCA, NONO, NF1, PITX2, PRSS21, CST7, WNT1, CKM, PLIN2, MIR145, ACO2, FGF1, SERPINC1, XRCC6, RBBP8, SMARCA4,
IL1B, CREM, CFP
